# JAK IL10 LY10 UP

Organism: Homo sapiens
Source: SignatureDB (Staudt laboratory)

Genes (39):
AIM2, BATF, BCL3, BIRC3, CD14, CD36, CLIP1, CXCL9, DHRS9, EFCAB11, ELF3, FGF7, FUT8, GNG10, GPR183, HES1, ID2, IFITM2, IL2RB, JUN, JUNB, KLHL6, LILRB1, LTBR, MARCHF1, MCL1, MIR155HG, MNDA, PARP9, PHLDA1, PRDM1, PTPN2, SAMSN1, SOCS2, ST6GAL1, STAT3, TP53BP2, TRIM22, ZFP36
